Organism: Rattus norvegicus
Source: Gene Ontology annotations
Aspect: biological process
Evidence codes: ISS sequence or structural similarity

Genes annotated directly (3):
- Mettl18 (methyltransferase 18, RPL3 N3(tau)-histidine): involved in, ISS
- Setd6 (SET domain containing 6, protein lysine methyltransferase): involved in, ISS
- Smyd2 (SET and MYND domain containing 2): involved in, ISS

GO term: peptidyl-lysine monomethylation
The methylation of peptidyl-lysine to form peptidyl-N6-methyl-L-lysine.
Identifier: GO:0018026
Parent terms: is a peptidyl-lysine methylation
